Organism: Gallus gallus
Source: Gene Ontology annotations (part 2 of 2)
Aspect: cellular component
Further genes annotated only to more specific terms: 2786
Evidence codes: EXP inferred from experiment; IBA biological aspect of ancestor; IC inferred by curator; IDA direct assay; IEA electronic annotation; ISA sequence alignment; ISS sequence or structural similarity; NAS non-traceable author statement

Genes annotated directly: located in, IEA, continued:
LOC101750972, LOC101751605, LOC101751752, LOC101751878, LOC101751912, LOC101752158, LOC101752250, LOC107049037, LOC107049066, LOC107049090, LOC107049210, LOC107049500, LOC107049672, LOC107049761, LOC107049953, LOC107049971, LOC107049991, LOC107050029, LOC107050560, LOC107050985, LOC107051813, LOC107051909, LOC107053361, LOC107053766, LOC107053928,
LOC107054133, LOC107055115, LOC107056251, LOC107056257, LOC107056270, LOC107056412, LOC112529982, LOC112530804, LOC112530829, LOC112530840, LOC112530854, LOC112530880, LOC112530888, LOC112530906, LOC112531231, LOC112531260, LOC112532301, LOC112533425, LOC112533511, LOC112533538, LOC112533554, LOC114977882, LOC121106432, LOC121106448, LOC121106450,
LOC121106457, LOC121106487, LOC121106708, LOC121106719, LOC121106854, LOC121106936, LOC121107291, LOC121107589, LOC121107666, LOC121107780, LOC121107853, LOC121107931, LOC121107933, LOC121107948, LOC121107965, LOC121107978, LOC121107979, LOC121107983, LOC121107989, LOC121107996, LOC121107999, LOC121108000, LOC121108003, LOC121108014, LOC121108017,
LOC121108021, LOC121108026, LOC121108041, LOC121108045, LOC121108048, LOC121108155, LOC121108709, LOC121108808, LOC121108872, LOC121108888, LOC121108943, LOC121111098, LOC121111575, LOC121112063, LOC121112323, LOC121112367, LOC121112377, LOC121112379, LOC121112380, LOC121112382, LOC121112390, LOC121112396, LOC121112397, LOC121112398, LOC121112401,
LOC121112410, LOC121112730, LOC121112761, LOC121112765, LOC121112771, LOC121113258, LOC121113271, LOC124416959, LOC124416961, LOC378902, LOC395944, LOC396477, LOC414835, LOC415414, LOC415616, LOC416086, LOC416197, LOC416622, LOC417291, LOC417937, LOC418298, LOC418303, LOC418355, LOC418421, LOC418667,
LOC419080, LOC419584, LOC419677, LOC420860, LOC421108, LOC421195, LOC421965, LOC422147, LOC422151, LOC422276, LOC422295, LOC422442, LOC422929, LOC423226, LOC423229, LOC425662, LOC427545, LOC427665, LOC427775, LOC427799, LOC427948, LOC427973, LOC428094, LOC428119, LOC428144,
LOC428244, LOC428277, LOC428322, LOC428525, LOC428541, LOC428816, LOC428870, LOC428967, LOC429348, LOC429721, LOC429785, LOC429798, LOC430496, LOC430746, LOC431250, LOC768760, LOC768958, LOC769174, LOC769317, LOC769554, LOC770026, LOC770277, LOC770996, LOC771085, LOC771308,
LOC771552, LOC771560, LOC772096, LOC776275, LOC776507, LOXL2, LOXL3, LOXL4, LPAR1, LPAR2, LPAR3, LPAR4, LPAR5, LPAR6, LPCAT1, LRFN2, LRFN5, LRIG2, LRP1, LRP11, LRP12, LRP13, LRP1B, LRP2, LRP3,
LRP5, LRRC3B, LRRC4C, LRRC70, LRRC8A, LRRC8D, LRRN3, LRSAM1, LSM4, LTC4S, LTC4SL, LTK, LVRN, LY75, LYN, LYSMD4, LYVE1, MADCAM1, MAGI1, MAL, MAL2, MALRD1, MAMDC2, MAMDC4, MAN1A1,
MAN1A2, MAN1C1, MANBAL, MANBAL13, MANSC1, MANSC4, MAP1LC3A, MAP1LC3B, MAP3K12, MAP3K13, MAPK8IP1, MARCKS, MARCO, MARVELD1, MARVELD2, MARVELD3, MARVELD3L, MATK, MBTPS2, MC1R, MC2R, MC3R, MC4R, MC5R, MCHR1,
MCHR2, MCL1, MCOLN1, MCTP1, MCTP2, MCU, MCUB, MDGA1, MDGA2, MDH2, MEP1A, MEP1B, MET, MFN1, MFN2, MFNG, MFSD10, MFSD11, MFSD12, MFSD13A, MFSD14A, MFSD2A, MFSD2B, MFSD4A, MFSD4B,
MFSD5, MFSD6, MFSD8, MGAM, MGAT2, MGAT3, MGST1, MGST2, MGST3, MHCY11, MHCY15, MHCY2B1, MHCY2B2, MHCY2B7, MHCY4, MHCY46, MHCY48, MHCY55, MHCY57, MHCY58, MHCY59, MHCY60, MHCY63, MHCY65, MIP,
MISO1, MLC1, MLNR, MMD, MMD2, MMEL1, MMGT1, MMP15, MMP16, MMP24, MOB4, MOG, MOGAT1, MPL, MPP1, MPP2, MPP3, MPP6, MPV17, MPV17L2, MPZ, MPZL1, MPZL2, MPZL3, MRAS,
MRC2, MRGPRH, MSLNL, MSMO1, MST1R, MT-CO1, MT-CO2, MT-CO3, MT-ND1, MTCH2, MTCL1, MTMR3, MTNR1A, MTNR1B, MTOR, MUSK, MXRA5, MXRA8, MYADML2, MYLK, MYO1C, MYO9A, MYOF, MYRFL, NAAA,
NAALAD2, NALCN, NAPA, NAPB, NAPG, NCAM1, NCAM2, NCDN, NCF1C, NCF2, NCF4, NCLN, NCSTN, NDRG4, NDUFA12, NDUFA13, NDUFAF2, NDUFS1, NDUFS4, NDUFS8, NECAP1, NECAP2, NEDD4, NEO1, NETO1,
NINJ1, NINJ2, NIPA1, NIPAL4, NKAIN1, NKAIN2, NKAIN4, NLGN1, NLGN3, NLGN4, NMBR, NMT1, NMUR1, NMUR2, NNT, NOTCH1, NOTCH2, NOX1, NOX3, NOX4, NOX5, NPBWR1, NPBWR2, NPC1, NPDC1,
NPFFR1, NPFFR2, NPHS2, NPNT, NPR2, NPR3, NPSR1, NPY1R, NPY2R, NPY4R2, NPY5R, NPY6R, NPY7R, NR3C1, NRAS, NRG1, NRP1, NRP2, NRXN1, NRXN3, NT5E, NTL, NTRK1, NTRK2, NTRK3,
NTSR1, NUCB2, NUS1, OCA2, OCSTAMP, ODR4, OGFR, OGFRL1, OLFR3A, OLFR6, OPN1LW, OPN1MSW, OPN1SW, OPN2SW, OPN3, OPN4, OPN4-1, OPN5, OPN5L1, OPN5L2, OPNVA, OPRD1, OPRK1, OPRL1, OPRM1,
OR1052, OR10A7, OR14J1L67, OR4S2, OR51M1, OR52B2, OR52B2L, OR52L1, OR52R1, OR5AP2, OR5AS1, OR5I1, OR8U1, OR9Q1, ORMDL1, ORMDL2, ORMDL3, OSBP, OSBP2, OSMR, OSTC, OTOA, OTOF, OTOP1, OTOP2,
OTOP3, OXA1L, OXGR1, OXGR1L, OXTR, P15979, P23068, P2RX1, P2RX2, P2RX3, P2RX4, P2RX5, P2RX6, P2RX7, P2RY1, P2RY12, P2RY13, P2RY14, P2RY2, P2RY4, P2RY6, P2RY8, PALM, PALM2AKAP2, PALMD,
PAM, PAMR1, PANX1, PANX2, PANX3, PAQR3, PAQR5, PAQR7, PAQR8, PARL, PCDH1, PCDH10, PCDH11X, PCDH12, PCDH15, PCDH17, PCDH18, PCDH19, PCDH20, PCDH7, PCDH8, PCDH9, PCDHGC5, PCNX1, PCNX2,
PCNX4, PDCD1, PDE3A, PDE3B, PDE6C, PDGFA, PDGFB, PDGFC, PDGFD, PDGFRA, PDGFRB, PDZD8, PDZK1IP1, PECAM1, PEDS1, PERPA, PERPB, PEX1, PEX13, PEX5L, PGAP6, PGF, PHB, PHB2, PHLDA2,
PHLPP1, PHLPP2, PHTF1, PHTF2, PI4K2B, PICALM, PICALML, PICK1, PIEZO1, PIEZO2, PIGC, PIGG, PIGH, PIGM, PIGN, PIGP, PIGQ, PIGU, PIGW, PIK3R1, PIK3R4, PIK3R6, PINK1, PIRT, PKD1,
PKD2, PKHD1, PKN2, PLA2G4B, PLA2G4EL2, PLA2G4EL6, PLA2G4F, PLCD3, PLCD4, PLEKHA2, PLEKHA3, PLEKHA8, PLEKHM2, PLEKHO1, PLLP, PLP1, PLP2, PLPP2, PLPP3, PLPPR3, PLSCR1, PLXDC1, PLXDC2, PLXNA1, PMP22,
PNKD, PNPLA7, PODXL, PODXL2, POMGNT1, POMT1, POMT2, PON1, POPDC2, POPDC3, PPM1A, PPM1B, PPM1L, PQLC1, PQLC3, PRKCB, PRKCE, PRKD1, PRKD3, PRLHR, PRLHR2, PRLHRL, PRLR, PRNP, PROKR1,
PROM1, PROM1L, PROM2, PRPH2L, PRR29, PRRT3, PRSS12, PRTG, PSAP, PSEN2, PSENEN, PSTPIP2, PTAFR, PTCH1, PTCH2, PTDSS2, PTGER2, PTGER3, PTGER4, PTGES, PTGFR, PTH1R, PTK7, PTPN3, PTPN4,
PTPRB, PTPRF, PTPRG, PTPRK, PTPRM, PTPRO, PTPRT, PTPRU, PTPRVP, PTTG1IP, PXMP4, Q90610, QRFPR, RAB11A, RAB15, RAB24, RAB26, RAB27A, RAB30, RAB32, RAB38, RAB40B, RAB40C, RAB7L1, RAC1,
RALA, RALB, RAMP3, RAP1A, RAP1B, RAP1GAP1, RAP2A, RAP2B, RAPGEF2, RAPGEF3, RAPGEF4, RAPSN, RBM44, RC3H2, RDH10, RDH8L2, REEP1, REEP2, REEP3, REEP5, REEP6, RER1, RET, RETREG2, RFNG,
RFT1, RGR, RGS16, RGS19, RGS20, RGS5, RGS6, RGS7, RGS9, RGS9BP, RHAG, RHBDD1, RHBDF1, RHBDF2, RHBDL1, RHBDL3, RHBG, RHCE, RHCG, RIC1, RIC3, RIC8A, RILPL1, RILPL2, RIMS1,
RIMS2, RIMS3, RIMS4, RIPK4, RIPOR1, RIT1, RIT2, RMDN2, RNASEK, RNF128, RNF130, RNF144A, RNF145, RNF149, RNF150, RNF175, RNF182, RNF19A, RNF19B, RNF215, RNFT2, ROBO1, ROBO2, ROBO3, ROMO1,
ROR1, ROR2, ROS1, RPH3A, RPN2, RPRM, RPRML, RPS6KC1, RRAS, RRH, RTN1, RTN4, RTN4R, RTN4RL1, RTN4RL2, RTP2, RXFP1, RXFP2, RXFP3, RYK, RYR2, RYR3, S1PR1, S1PR2, S1PR3,
S1PR4, SAMD8, SAMM50, SC5D, SCAMP1, SCAMP2, SCAMP3, SCAMP4, SCAMP5, SCARA5, SCARB1, SCARB2, SCARF2, SCARI80, SCARI82, SCARI94, SCD, SCD5, SCN11A, SCN1A, SCN2A, SCN3A, SCN4A, SCN4B, SCN5A,
SCN8A, SCN9A, SCNN1A, SCNN1B, SCNN1D, SCNN1G, SCRIB, SCTR, SDC1, SDC2, SDC3, SDC4, SDHA, SDHC, SDHD, SEC11A, SEC11C, SEC22B, SEC61A1, SEC61A2, SEC61B, SEC61G, SEC63, SELE, SELENBP1,
SELENOI, SELENOI2, SELENOK, SELP, SEMA4B, SEMA4D, SEMA4G, SEMA5A, SEMA5B, SEMA6C, SEMA7A, SERAC1, SERINC5, SERP1, SFT2D1, SFT2D2, SFT2D3, SFXN1, SFXN2, SFXN3, SFXN4, SFXN5, SGCB, SGCD, SGCE,
SGCG, SGCZ, SGMS2, SGTA, SH2B1, SHH, SHISA1, SHISA2, SHISA3, SHISA4, SHISA6, SHISA8, SI, SIDT1, SIDT2, SIGIRR, SLAMF1, SLAMF8, SLC10A1, SLC10A2, SLC10A4, SLC11A1, SLC11A2, SLC12A1, SLC12A2,
SLC12A3, SLC12A4, SLC12A5, SLC12A7, SLC12A8, SLC12A9, SLC13A1, SLC13A2, SLC13A3, SLC13A4, SLC13A5, SLC14A2, SLC15A1, SLC15A2, SLC15A5, SLC16A13, SLC16A14, SLC16A3, SLC16A4, SLC16A5, SLC16A6, SLC16A7, SLC16A8, SLC17A9, SLC18A3,
SLC18B1, SLC19A1, SLC19A2, SLC19A3, SLC1A1, SLC1A2, SLC1A3, SLC1A4, SLC1A6, SLC1A7, SLC20A1, SLC20A2, SLC22A1, SLC22A13, SLC22A13L, SLC22A15, SLC22A15L, SLC22A2, SLC22A23, SLC22A3, SLC22A31, SLC22A4, SLC22A5, SLC22A7, SLC23A1,
SLC23A2, SLC23A3, SLC24A1, SLC24A2, SLC24A3, SLC24A4, SLC24A5, SLC25A1, SLC25A10, SLC25A12, SLC25A13, SLC25A14, SLC25A15, SLC25A16, SLC25A17, SLC25A19, SLC25A20, SLC25A21, SLC25A22, SLC25A24, SLC25A25, SLC25A26, SLC25A28, SLC25A29, SLC25A3,
SLC25A30, SLC25A32, SLC25A33, SLC25A34, SLC25A37, SLC25A38, SLC25A39, SLC25A4, SLC25A40, SLC25A42, SLC25A43, SLC25A47, SLC25A48, SLC25A5, SLC25A51, SLC25A6, SLC26A1, SLC26A11, SLC26A2, SLC26A3, SLC26A4, SLC26A5, SLC26A6, SLC26A7, SLC26A8,
SLC26A9, SLC27A1, SLC27A4, SLC28A2, SLC28A3, SLC29A1, SLC29A3, SLC29A4, SLC2A1, SLC2A11, SLC2A11L1, SLC2A11L4, SLC2A11L5, SLC2A13, SLC2A2, SLC2A5, SLC2A9, SLC2A9L, SLC30A2, SLC30A3, SLC30A4, SLC30A5, SLC30A6, SLC30A7, SLC30A8,
SLC30A9, SLC31A1, SLC31A2, SLC32A1, SLC33A1, SLC34A1, SLC34A2, SLC35A1, SLC35A3, SLC35A5, SLC35B2, SLC35B3, SLC35C1, SLC35C2, SLC35D1, SLC35D3, SLC35E1, SLC35E2B, SLC35E3, SLC35E4, SLC35F1, SLC35F2, SLC35F3, SLC35F4, SLC35F5,
SLC35G1, SLC35G2, SLC36A1, SLC36A4, SLC37A1, SLC37A3, SLC37A4, SLC38A1, SLC38A12, SLC38A3, SLC38A4, SLC39A10, SLC39A11, SLC39A12, SLC39A13, SLC39A3, SLC39A5, SLC39A6, SLC39A8, SLC39A9, SLC3A1, SLC40A1, SLC41A1, SLC41A2, SLC41A3,
SLC43A3, SLC44A1, SLC45A2, SLC4A1, SLC4A10, SLC4A11, SLC4A2, SLC4A3, SLC4A4, SLC4A5, SLC4A7, SLC4A8, SLC4A9, SLC51A, SLC5A1, SLC5A10, SLC5A11, SLC5A12, SLC5A3, SLC5A5, SLC5A6, SLC5A7, SLC5A8, SLC5A9, SLC6A1,
SLC6A11, SLC6A12, SLC6A13, SLC6A14, SLC6A15, SLC6A18, SLC6A19, SLC6A2, SLC6A20, SLC6A4, SLC6A5, SLC6A6, SLC6A7, SLC6A8, SLC6A9, SLC7A1, SLC7A10, SLC7A11, SLC7A13, SLC7A14, SLC7A2, SLC7A3, SLC7A4, SLC7A5, SLC7A6,
SLC7A7, SLC7A9, SLC8A1, SLC8A2, SLC9A1, SLC9A2, SLC9A3, SLC9A3R1, SLC9A4, SLC9A5, SLC9A6, SLC9A7, SLC9A8, SLC9A9, SLC9B2, SLCO1A2, SLCO1B1, SLCO1B3, SLCO1C1, SLCO2A1, SLCO2B1, SLCO3A1, SLCO4A1, SLCO4C1, SLCO5A1,
SLITRK1, SLITRK4, SLITRK5, SLITRK6, SLMAP, SLN, SMCO4, SMIM15, SMIM18, SMIM19, SMIM20, SMIM5, SMIM7, SMIM8, SMO, SMPD2, SMPD4, SNAP91, SNCA, SNF8, SNPH, SNX1, SNX2, SNX33, SNX4,
SOGA1, SOGA3, SORCS3, SPAST, SPCS3, SPG7, SPPL2A, SPPL3, SPRED1, SPRED2, SPRN, SPRY1, SPRY3, SPRY4, SPTAN1, SPTBN1, SQLE, SRD5A1, SRD5A2, SRD5A3, SREBF1, SREBF2, SRI, SRPRA, SSPN,
SSR2, SSR3, SSTR1, SSTR2, SSTR3, SSTR4, SSTR5, ST14, ST7, ST7L, STAB1, STAB2, STARD10, STARD3, STARD3NL, STEAP1, STEAP4, STK24, STK26, STK39, STMN1, STMN2, STOM, STOML1, STOML2,
STOML3, STON1, STON2, STRN, STT3A, STT3B, STUM, STX10, STX11, STX12, STX16, STX17, STX18, STX19, STX1A, STX2, STX3, STX7, STX8, STXBP1, STXBP6, STYK1, SUCNR1, SUN1, SURF1,
SURF4, SUSD1, SUSD2, SUSD4, SV2A, SV2B, SV2C, SVEP1, SVOP, SVOPL, SYBU, SYNDIG1, SYNDIG1L, SYNE2, SYNE3, SYNGR1, SYNGR2, SYNGR3, SYNM, SYP, SYPL1, SYPL2, SYT1, SYT10, SYT11,
SYT13, SYT15, SYT17, SYT2, SYT4, SYT6, SYT7, SYT8, SYT9, SYTL4, SYTL5, TAAR1, TAAR2, TACR1, TACR2, TACR3, TAP2, TARP, TAS1R1, TAS1R3, TBC1D13, TBC1D20, TBC1D9B, TBXA2R, TCIRG1,
TCTN1, TECPR1, TECRL, TELO2, TENM1, TENM2, TENM3, TENM4, TFCP2L1, TFRC, TGFBR1, TGFBR2L, TGFBR3, THBD, THT2L, TIMD4, TIMMDC1, TIRAP, TJAP1, TLCD1, TLCD2, TLCD3A, TLCD3B, TLCD4, TLCD5D,
TLR15, TLR16, TLR17, TLR21, TLR2A, TLR2B, TLR4, TLR5, TM2D1, TM2D2, TM2D3, TM6SF1, TM6SF2, TM7SF3, TMBIM1, TMBIM4, TMBIM6, TMC1, TMC2, TMC3, TMC5, TMC6, TMC7, TMCC1, TMCC2,
TMCC3, TMCO1, TMCO3, TMCO4, TMED10, TMED11, TMED2, TMED3, TMED6, TMEFF2, TMEM100, TMEM115, TMEM116, TMEM120A, TMEM120B, TMEM121, TMEM123, TMEM129, TMEM131L, TMEM136C, TMEM144, TMEM14A, TMEM14C, TMEM161A, TMEM161B,
TMEM163, TMEM164, TMEM165, TMEM17, TMEM170B, TMEM175, TMEM179, TMEM181, TMEM182, TMEM183A, TMEM184A, TMEM192, TMEM196, TMEM198, TMEM200A, TMEM200B, TMEM200C, TMEM216, TMEM229B, TMEM230, TMEM231, TMEM233, TMEM234, TMEM237, TMEM241,
TMEM244, TMEM248, TMEM254, TMEM255A, TMEM255B, TMEM263, TMEM267, TMEM278, TMEM30CP, TMEM33, TMEM35B, TMEM37, TMEM38A, TMEM38B, TMEM39A, TMEM41A, TMEM45A, TMEM45L, TMEM47, TMEM50A, TMEM50B, TMEM63A, TMEM63B, TMEM63C, TMEM65,
TMEM79, TMEM80, TMEM86A, TMEM87B, TMEM8B, TMEM8C, TMEM9, TMEM97, TMEM98, TMOD1, TMPRSS11D, TMPRSS11F, TMPRSS13, TMPRSS2, TMPRSS3, TMPRSS4, TMPRSS5, TMPRSS6, TMPRSS7, TMPRSS9, TMTC1, TMTC2, TMTC3, TMTC4, TMUB1,
TNFRSF10B, TNFRSF19, TNFSF10, TNFSF11, TNFSF13B, TNFSF15, TNFSF8, TNMD, TOR1A, TOR4A, TP53I11, TPCN2, TPCN3, TPO, TPRA1, TPTE, TRABD2B, TRAM1L1, TRBV6-5, TRDN, TRHDE, TRHR, TRIL, TRPA1, TRPC1,
TRPC3, TRPC4, TRPC5, TRPC6, TRPC7, TRPM1, TRPM2, TRPM3, TRPM5, TRPM8, TRPV1, TRPV2, TRPV3, TRPV4, TRPV6, TSC2, TSHR, TSNARE1, TSPAN1, TSPAN10, TSPAN12, TSPAN13, TSPAN14, TSPAN15, TSPAN15L,
TSPAN17, TSPAN18, TSPAN19, TSPAN2, TSPAN3, TSPAN4, TSPAN6, TSPAN7, TSPAN8, TSPO, TSPO2, TTYH1, TTYH3, TUSC5, TVP23A, TVP23B, TYK2, UBAC2, UBIAD1, UBQLN1, UBXN6, UCP3, UGT1A1, UGT2A1, UGT8,
UGT8L, UNC13A, UNC5A, UNC5B, UNC5C, UNC5D, UNC93B1, UPK1B, UQCR10, UQCRB, UQCRC1, UQCRFS1, UQCRHL, UST, UTS2R, UTS2RL1, VAMP1, VAMP2, VAMP3, VAMP4, VAMP7, VANGL1, VANGL2, VAT1, VCAM1,
VCL, VDAC2, VEGFA, VEGFC, VEGFD, VEGFRKDRL, VIPR1, VIPR2, VLDLR, VPS29, VPS35, VPS45, VPS53, VRK2, VSIG1, VSIG10, VSIG10L, VSIR, VSTM5, VTI1A, VTI1B, WDFY3, XCR1, XG, XK,
XKR4, XKR6, XKR7, XKR8, XKRX, XPR1, XYLT1, XYLT2, YAP1, YIPF1, YIPF4, YIPF5, YIPF6, YIPF7, YKT6, YME1L1, YRDC, ZDHHC1, ZDHHC15, ZDHHC16, ZDHHC18, ZDHHC2, ZDHHC20, ZDHHC22, ZDHHC3,
ZDHHC6, ZDHHC7

Genes annotated directly: is active in, IBA (127):
A0A8V0X6B3, A0A8V0ZBQ3, A0A8V1AMA2, ACSBG2, ACSL1, ACSL5, ACSL6, ACTB, ACTG1, ACTG1L, AIDA, AKAP1, AKAP13, ALDH3A2, AMIGO2, APOLD1, ARHGAP45, ARHGDIB, ARL6IP5, BAG1, BAG3, BAG4, BAG5, BBS7, COMT,
CPTP, CYB5D2, DFNB59, DGCR2, DHCR24, DNM1L, DST, ELAPOR2, ENTPD4, ENTPD7, ERGIC2, EVPL, FADS1, FADS6, FKBP8, FLVCR2, G6PC2, G6PC3, GOLT1A, GOLT1B, HID1, HSPA5, INPP4A, INPP4B, ITPRIP3J,
KIAA0319L, LGSN, LOC101749214, LOC121107866, LOC121108491, LOC121109112, LOC121109863, LOC419112, LOC419409, LOC421125, LOC423119, LOC424199, LOC424473, LOC428851, LPCAT3, MACF1, MBOAT2, MCOLN2, MTMR1, MTMR10, MTMR11, MTMR12, MTMR2, MYO19, MYO5A,
MYO5B, MYO5C, NBEAL1, NBEAL2, NEU2, NEU3, NEU4, OASL, OCRL, OSBPL10, OSBPL11, OSBPL5, OSBPL8, OSBPL9, PARP16, PARP6, PARP8, PCSK1, PCSK6, PEAR1, PFKL, PFKM, PFKP, PGRMC1, PI4KB,
PIANP, PPL, PPP1R21, RABIF, SBF1, SGTB, SH3GL1, SH3GLB1, SH3GLB2, SLC44A5, SLC45A4, SPNS2, ST3GAL1, ST3GAL2, ST3GAL8, STAMBPL1, SYNJ1, SYNJ2, TATDN3, TMEM177, TMEM39B, TMEM68, TOR1AIP1, TOR1AIP2, UGCG,
UPK3BL, VMP1

Genes annotated directly: is active in, IBA | located in, IEA (201):
C16orf89, SLC51AL, PLPP5, TMEM184C, KCNG3, NIPAL2, SLC45A3, SERINC1, TM9SF3, SERINC3, KCNG1, SLC15A4, LOC121106479, SERINC2, LOC769755, G6PC, RALBP1, SLC2A12, ITPRIP4L1, TAS2R40, KCNA6, ASTN1, AADACL3B, ABCB8, NBEA,
ATP6V0C, LOC121113288, XKR9, VSTM2B, ATP6V0B, GPR107, PRRT1B, CD101, LOC121113255, SLC45A1, CYTB, MT-CYB, TMEM132A, GOPC, PCSK2, CLIC5, SLC8B1, GIGYF2, ORAI1, AADACL4B, TM4SF1a, TMEM132D, MTMR4, A0A8V0ZCX3, TRABD2A,
PTCHD4, TIAM2, KCNV2, AADACL4A, RAB10, PTCHD3, PKD2L1, AADACL3C, AMIGO3, CANT1, KCNA1, A0A8V0ZCG6, PKD2L2, KCNQ2, KCNS1, A0A8V0Z9K7, ANK3, NIPAL3, LMBRD2, MGLL, PLEKHB1, NIPAL1, LOC121106434, A0A1D5P948, PTGFRN,
DGKQ, PLPP4, SPNS3, PLEKHB2, SLC38A8, MAN1B1, TMPRSS15, BCL2L13, IGSF3, SUCO, TMEM132E, DNAJC22, SLC30A10, SACK1B, SERINC4, TOM1L1, DPAGT1, LOC428335, SLC47A1, STBD1, SLC2A8, NCEH1, ABCB9, TAP1, ZNRF1,
A0A8V0X7R9, A0A8V0ZBL5, SLC30A1, VPS51, LOC771422, LHFPL6, PKDREJ, RAB10L, KCNA3, PKD1L2, LHFPL2, PRF1, TMEM132C, TM9SF2, INPP5B, ITPRIP4I1, MFSD7, LRBA, KCNA10, KCNU1, KCNS3, ITPRIP6A, TMEM151B, GPR148, NIPA2,
SORT1, ORAI2, SBF2, MTCH1, DFNA5, SLC47A2, TMEM131, CCPG1, ITPRIP4E2, SLC44A3, ITPRIP6E, GOLIM4, ITPRIP4J1, A0A8V0Z5S8, TOM1L2, SCARF1, CLPTM1L, GYPC, ATP2A3, A0A8V0Z4W3, DUOXA1L, SORCS1, A0A8V0ZCX9, KCNS2, LOC121113256,
FRRS1, LOC428417, MFSD9, SLC35F6, TM4SF4, TAS2R7, DISP2, GDPD4, SLC6A17, A0A8V0YC00, TMEM19, A0A8V0Z8L9, NKAIN3, ITPRIP6C, TMEM178B, SLC2A6, DISP1, ASTN2, KSR1, TM4SF19, DGKE, SNN, TGFBRAP1, TMEM184B, ARHGDIG,
ITPRIP4A1, ARHGDIA, SLC38A11, ITPRIP7, KCNF1, A0A8V0X9Q6, A0A8V0Z5U2, TM9SF4, DLK1, KCNG2, TMEM132B, LOC101747503, LOC101749175, LOC107055327, SORL1, TMEM245, KCNG4, DNAJC5, SLC38A10, TRAM2, A0A8V0ZBG7, KCNB2, ZNRF2, TM9SF2L, DUOXA2,
ATP2A2

Genes annotated directly: located in, IEA; ISS (26):
ATP1A1, C1GALT1, CACNA1B, CACNA1D, CDC50A, EMC1, FSHR, FZD6, GNAI1, HVCN1, KCNAB1, KCNJ2, KHDRBS1, NSG1, PRPH2, PSEN1, RGS17, RHO, SLC2A14, SPPL2C, SPRY2, SRC, STK11, TAPT1, TLDC1,
TMEM258

Genes annotated directly: located in, ISS; IEA (14):
ANXA1, AXIN1, BOK, CDC42, CHP1, CYRIA, DCTN2, NCS1, PCMTD1, SIGMAR1, SNAP25, TESC, VPS50, ZFYVE27

Genes annotated directly: located in, ISS (5):
ABHD12 BORCS5 CRK PIK3AP1 RPE65

GO term: membrane
A lipid bilayer along with all the proteins and protein complexes embedded in it and attached to it.
Identifier: GO:0016020
Parent terms: is a cellular anatomical structure
Child terms with annotated genes: annulate lamellae (3); plasma membrane (3785); clathrin-coated pit (53); outer membrane (149); extrinsic component of membrane (99); organelle membrane (2298); phagophore assembly site membrane (13); nuclear outer membrane-endoplasmic reticulum membrane network (717); coated membrane (70); side of membrane (403); plasma membrane region (787); membrane protein complex (898); membrane microdomain (164)
